Organism: Homo sapiens
Source: Harmonizome dataset GeneRIF Biological Term Annotations
Set type: biological term
Association: gene-biological term associations from literature-supported statements describing functions of genes
Measurement: association by literature curation

Genes (59):
IL17A CAMP NPY IFNG CLEC7A RAF1 F2R DEFB1 TLR2 SEPTIN7 CALCA CD209 F2RL1 CX3CL1 STATH IL18 NOD2 APP MAPK3 GAPDH C4A HTN3 C3 MAPK1 HRG
CDH1 TNF HSP90B1 ANG DEFA4 AZU1 CFH TLR4 CDH2 DEFB103B IL6 FTH1 IL10 PLA2G4A NLRP3 GNLY IL1B MSMB RAB27A DEFB106A CLEC4E SFTPD DEFB106B CFHR1 DEFB114
ITGAX CD40 SLPI IDO1 IL22 DEFB4A CXCL8 ITGB2 ADH1A

Gene set: albicans
